microRNA: mmu-miR-206-3p
Species: Mus musculus
Database: DIANA-TarBase v9

Targets supported by HITS-CLIP (2061):
0610030E20Rik 1110002E22Rik 1700088E04Rik 1810010H24Rik 2510039O18Rik 3425401B19Rik 4921524J17Rik 9430015G10Rik Aamp Abcc1 Abcc10 Abcd1 Abce1 Abhd12 Abhd13 Abhd17b Abhd2 Abl2 Ablim3 Abr Acadsb Acap2 Acin1 Aco2 Actb
Actmap Actn1 Actn3 Actr10 Actr1a Actr2 Actr3 Acvr2a Adam19 Adam1a Adamts2 Adamts5 Adamts6 Adamtsl3 Adamtsl5 Adcy7 Adcy9 Adgra3 Adgrg6 Adipor1 Adnp2 Adora2b Adsl Aebp1 Afdn
Aff1 Aff4 Afg2a Aftph Agap1 Agbl3 Agfg1 Aggf1 Agl Ago1 Ago2 Ago3 Agpat1 Ahctf1 Ahcyl1 Ahcyl2 Ahnak Ahr Akap1 Akap11 Akap13 Akap6 Akap7 Akap8 Akap9
Akt1 Akt3 Aldh5a1 Aldh7a1 Alg10 Alg9 Alkbh5 Amfr Amotl2 Anapc1 Angpt1 Angptl2 Ank Ankfy1 Ankhd1 Ankib1 Ankrd13c Ankrd17 Ankrd28 Ankrd50 Ankrd52 Ano6 Anp32e Anxa1 Anxa2
Anxa8 Ap1g1 Ap1s2 Ap2a1 Ap3d1 Apc Apobec3 Apool Appbp2 Araf Arcn1 Arel1 Arf3 Arf4 Arf6 Arfgef1 Arfgef2 Arfip1 Arhgap1 Arhgap21 Arhgap28 Arhgap29 Arhgap31 Arhgap42 Arhgap5
Arhgef10 Arhgef12 Arhgef18 Arhgef2 Arhgef3 Arid1a Arid2 Arid3a Arid4a Arid5b Arl2bp Arl5b Arl6ip5 Arl8b Armc8 Armcx2 Armh3 Arpc2 Arpp19 Arsj Arsk Asap1 Asap3 Ascc1 Ascc2
Ascc3 Ash1l Asph Aste1 Asxl1 Asxl2 Atad1 Atad2 Atad2b Atf2 Atf7ip Atg13 Atg2b Atp11a Atp11b Atp1a2 Atp1b3 Atp2a2 Atp2a3 Atp2b1 Atp5f1a Atp5f1b Atp6v0a2 Atp6v1b2 Atp6v1c1
Atrn Atrnl1 Atrx Atxn1l Auts2 Avl9 AW209491 B4galt7 Bace1 Bach1 Bag3 Bag4 Bag5 Baiap2 Bak1 Baz1b Baz2a Baz2b Bbx BC005537 Bcl7a Bcl9l Bclaf1 Bclaf3 Bcor
Bcr Bdnf Bdp1 Bgn Bhlhe41 Bicd2 Birc6 Bivm Bltp1 Bltp2 Bltp3b Bmf Bmi1 Bmp1 Bmp2k Bmper Bmpr2 Bms1 Bptf Braf Brd1 Brd10 Brd4 Brf1 Bri3bp
Brinp3 Brpf3 Brwd1 Brwd3 Bsn Btaf1 Btbd10 Btbd3 Btg1 Btrc Bub1 Bzw1 Bzw2 C1galt1 C1qtnf3 Ca13 Caap1 Cacna1s Cacna2d1 Camk2g Camkk2 Camsap2 Camta2 Cand1 Canx
Capn15 Capns1 Carf Cars1 Casc3 Caskin2 Casq2 Casz1 Cavin1 Cbfb Cbl Cblb Cbll1 Cbx1 Cbx4 Cc2d1a Ccar1 Ccdc14 Ccdc141 Ccdc166 Ccdc169 Ccdc25 Ccdc50 Ccdc6 Ccdc71l
Ccdc88a Ccdc93 Ccnd1 Ccnd2 Ccnd3 Ccnk Ccnl2 Ccnt2 Ccny Ccsap Ccser2 Cct2 Cct7 Ccz1 Cd164 Cd200 Cd2ap Cd47 Cd80 Cd81 Cdc27 Cdc42 Cdc42bpa Cdc42bpb Cdc42se1
Cdc50a Cdc73 Cdk12 Cdk14 Cdk17 Cdk18 Cdk19 Cdk6 Cdk8 Cdkn1b Cdon Cdsn Cebpz Celf1 Celf2 Cemip2 Cenpc1 Cenpe Cenpf Cenph Cenpx Cep295 Cep350 Cep41 Cep97
Cert1 Cetn3 Cfap20 Cflar Cggbp1 Champ1 Chchd3 Chd1 Chd2 Chd4 Chd7 Chd8 Chd9 Chic1 Chid1 Chmp1b Chmp5 Chrnd Chst11 Chst13 Chst3 Chsy1 Cited2 Ckap5 Clasp1
Clcf1 Clcn4 Clic4 Clip1 Clk4 Clock Clp1 Clpb Clpx Cmip Cmtm3 Cmtm4 Cnbp Cnep1r1 Cnih1 Cnn3 Cnot1 Cnot11 Cnot2 Cnot4 Cnp Cnr1 Cnst Coa5 Cobll1
Col12a1 Col4a2 Col8a1 Commd1 Commd10 Copb1 Copb2 Cope Copg1 Copg2 Cops2 Coq10b Coq3 Coro1b Coro1c Cox19 Cpd Cpeb2 Cpeb4 Cped1 Cplx2 Cpne2 Cpne3 Cpsf6 Cpt2
Cracd Crbn Crebbp Crebl2 Crk Crls1 Csde1 Cse1l Csnk1d Cspg4 Csrnp2 Cstf2 Ctcf Ctdp1 Ctdsp2 Ctdspl2 Ctnnb1 Ctns Ctr9 Ctsa Ctu1 Cux1 Cxcl12 Cyb5b Cybc1
Cyld Cyp1b1 Cyp51 Cyrib Daam1 Dab2 Dand5 Dap Dazap2 Dbp Dbt Dcaf10 Dcaf15 Dcaf7 Dclk1 Dcp2 Dctn4 Ddb1 Ddhd1 Ddi2 Ddx21 Ddx24 Ddx39b Ddx3x Ddx42
Ddx5 Ddx50 Ddx52 Ddx54 Ddx55 Dedd Degs1 Dennd5a Dennd6a Des Dgat2 Dgkd Dgkg Dguok Dhps Dhrs3 Dhrs7b Dhx33 Dhx9 Diaph1 Diaph2 Dip2c Dis3 Dis3l2 Disp1
Dlc1 Dlg1 Dlg4 Dlg5 Dmpk Dmtf1 Dmxl1 Dmxl2 Dnaaf9 Dnaja3 Dnajb1 Dnajb14 Dnajb2 Dnajb5 Dnajc13 Dnajc14 Dnajc3 Dnmt1 Dnttip2 Dock11 Dock7 Dock9 Dop1b Dot1l Dpm3
Dpy19l3 Dpysl2 Dse Dst Dtwd1 Dusp2 Dusp5 Dvl3 Dync1h1 Dyrk1a E130308A19Rik E2f3 E2f5 Eaf1 Ebf3 Ebpl Echdc1 Ecpas Edem1 Edem2 Edem3 Edf1 Edil3 Eef1akmt2 Eef1d
Eef2 Eef2k Eeig2 Efcab14 Efnb2 Ehbp1 Ehd4 Ehmt1 Ei24 Eif1ax Eif2ak3 Eif2b2 Eif2b3 Eif2b4 Eif3b Eif3i Eif4a1 Eif4b Eif4e2 Eif4ebp2 Eif4g1 Eif4g3 Eif4h Eif5b Elf1
Eloa Elovl5 Elovl6 Elp1 Elp2 Elp5 Emc3 Emc8 Eml3 Eml4 Emp1 Emsy Enah Enc1 Eno1 Enox2 Entpd7 Ep300 Epb41l2 Epc2 Epha1 Epm2aip1 Eprs1 Erc1 Erg28
Ergic2 Erlin1 Ermp1 Ern1 Ero1a Erp44 Ess2 Esyt2 Etaa1 Etf1 Etfdh Ets1 Eva1a Evi5 Evl Exoc1 Exoc3 Exoc8 Ext1 Eya3 Eya4 Ezh1 Ezh2 Faf2 Fam107b
Fam120a Fam120c Fam135a Fam168a Fam168b Fam171a1 Fam171a2 Fam234a Fam53b Fam76b Fam78b Fam91a1 Fam98b Far1 Farp2 Fasn Fat1 Fbln2 Fbn1 Fbrsl1 Fbxl9 Fbxo10 Fbxo11 Fbxo30 Fbxo33
Fbxo6 Fbxo8 Fbxw7 Fchsd2 Fer Ferry3 Fez1 Fgf11 Fgf2 Fgfr1 Fhl1 Fhl3 Fip1l1 Fkbp14 Fkbp9 Fktn Flii Flnb Flnc Flrt2 Fmn1 Fn1 Fndc1 Fndc3b Fnip1
Foxj3 Foxk1 Foxk2 Foxn3 Foxo1 Foxo3 Frk Frmd4a Fscn1 Fstl1 Fto Fubp1 Fubp3 Furin Fut8 Fyn Fzd3 Fzd4 Fzd7 G2e3 G3bp2 G6pdx Gabarap Gabpa Gadd45b
Galnt1 Galnt2 Galnt6 Gapvd1 Garre1 Gars1 Gas2l1 Gatad2b Gbe1 Gbf1 Gclc Gdap2 Gdf11 Gdi1 Gdi2 Gdnf Gdpd1 Gfpt1 Gigyf1 Gigyf2 Gin1 Git1 Gja1 Glcci1 Gli3
Glmn Gls Glt28d2 Glul Gm20503 Gm49027 Gmps Gna13 Gnai3 Gnaq Gnb1 Gnb4 Gnl2 Gnpda2 Gns Golga1 Golgb1 Golim4 Golph3 Gorasp2 Gpat4 Gpc1 Gpd2 Gpi1 Gpr107
Gps1 Gpt2 Gramd1b Grem1 Grk2 Grk6 Grtp1 Gse1 Gspt1 Gss Gsta4 Gtf2b Gtf2h1 Gtf2i Gtf3c2 Gulp1 Gyg1 H13 H1f3 H2az2 H3c1 H3c4 H6pd Hacd2 Hace1
Hadhb Hat1 Haus3 Hbp1 Hbs1l Hcfc1 Hcfc2 Hdac3 Hdac4 Hdac5 Hdhd2 Heatr3 Heatr5b Hectd1 Hectd4 Heg1 Helz Helz2 Herc1 Herc2 Hibch Hif1a Hinfp Hip1 Hipk2
Hipk3 Hivep1 Hivep2 Hmbox1 Hmbs Hmg20a Hmgcs1 Hmgn3 Hmgxb4 Hmox1 Hnrnpa2b1 Hnrnpab Hnrnpl Hnrnpr Hnrnpul2 Hoxc10 Hoxc4 Hoxc5 Hps3 Hs3st3b1 Hspa12a Hspa4 Hspa4l Hspb6 Hspb7
Hspg2 Huwe1 Hycc1 Ibtk Icos Idh1 Ifngr2 Ift20 Ift46 Igf1 Igf2r Igfbp4 Igfn1 Ik Ikzf2 Il13ra1 Il1r1 Il6st Ilk Inhba Ino80e Inpp4b Inpp5e Inpp5f Insig1
Ints13 Ints8 Ip6k2 Ipo5 Iqgap1 Irf2bp2 Isca2 Islr Isyna1 Itfg1 Itga5 Itga6 Itga7 Itgav Itgb6 Itm2b Itsn2 Ivns1abp Jade1 Jade3 Jak1 Jak2 Jam2 Jarid2 Jcad
Jmjd1c Jmy Jund Kantr Kat6a Kat6b Katnbl1 Kcnj2 Kcnn3 Kcnn4 Kctd1 Kctd11 Kctd13 Kctd20 Kctd5 Kdelr1 Kdelr2 Kdelr3 Kdm2a Kdm3a Kdm4c Kdm5a Kdm5b Kdm5c Kdm6a
Kdm7a Khnyn Kidins220 Kif16b Kif21a Kif21b Kif2a Kif3a Kif5c Kirrel1 Klf6 Klf9 Klhdc3 Klhdc8a Klhl12 Klhl15 Klhl24 Klhl28 Kmt2a Kmt2c Kmt2e Kpna1 Kpna3 Kpna6 Kptn
Ktn1 Lactb Lactb2 Lamc1 Lamc2 Lap3 Larp1 Larp4b Lasp1 Lbr Lcor Lcorl Ldah Letmd1 Lgals3 Lifr Lima1 Limd1 Limk2 Lmbr1 Lmbr1l Lmbrd1 Lmbrd2 Lmnb1 Lnpep
Lnx2 Lonp2 Lox Lpar1 Lpin3 Lpp Lrch3 Lrig1 Lrig3 Lrp1 Lrp12 Lrp4 Lrrc14 Lrrc8a Lrrc8c Lrrfip1 Lrrk2 Lrrn1 Lsm14a Lss Ltbp1 Ltbp3 Luzp1 Lyplal1 Lyst
Lzts3 Macf1 Macroh2a1 Maf Maff Magi3 Magt1 Maml2 Maml3 Man1a2 Man1c1 Man2a1 Map1a Map3k2 Map3k20 Map4 Map4k2 Map4k3 Map4k4 Map4k5 Mapk1 Mapk3 Mapk9 Mapkbp1 Marchf3
Marchf8 Marcks Marf1 Mark2 Mark3 Mark4 Mars1 Mast2 Mast4 Mat2a Matn2 Matr3 Mbd2 Mbd5 Mbnl1 Mbnl2 Mboat1 Mcm3ap Mcm6 Mdm4 Mdn1 Mea1 Mecom Med1 Med13
Med14 Med7 Mef2d Met Mex3c Mfap3l Mgat3 Mgat4a Mgat5 Mia2 Mical2 Micu3 Mier3 Miga2 Mims2 Mindy2 Mis12 Mis18bp1 Mitd1 Mitf Mki67 Mkrn1 Mmd Mmp15 Mnt
Mob1a Mob2 Mob3a Mon2 Morc3 Morc4 Mospd2 Mprip Mpv17 Mpv17l Mrfap1 Mroh2b Mrpl1 Mrpl10 Mrpl3 Mrpl34 Mrtfa Mrtfb Msh6 Msi2 Msl2 Msln mt-Co1 mt-Cytb mt-Nd5
Mt1 Mtcl2 Mtf1 Mtf2 Mthfd2 Mtmr4 Mtmr6 Mtor Mtpap Mtrex Mtss2 Mtx1 Musk Mxd1 Mxd4 Mxra8 Mycbp2 Mycl Myef2 Myh3 Myh8 Myo10 Myo18a Myo1c Myo1e
Myo5a Myo9a Myo9b Myod1 Myof Myom1 Myom3 Mypn Mzt1 Naa12 Naa15 Naa25 Naa30 Naa60 Nacc2 Nadk Nampt Narf Nars2 Nav1 Nav2 Naxe Nbea Nbeal1 Nbl1
Nbr1 Ncam1 Ncbp1 Ncbp3 Ncdn Nceh1 Nckap1 Ncoa1 Ndel1 Ndor1 Ndst1 Ndufaf4 Ndufaf6 Ndufb10 Neb Nectin3 Nedd4 Nemf Neo1 Nes Nf1 Nfat5 Nfatc3 Nfib Nfkb1
Nfx1 Nhlrc3 Nhsl3 Nid1 Nid2 Nif3l1 Nifk Nipa2 Nipbl Nipsnap3b Nisch Nit1 Nln Nmt1 Nmt2 Noc2l Noc3l Nol3 Nono Nop2 Nop58 Notch1 Notch2 Nox4 Npc1
Npepps Nploc4 Nprl3 Nr1d2 Nr2c2 Nr3c1 Nrap Nras Nrp2 Nsd1 Nsd2 Nsd3 Nsdhl Nsmce4a Nt5c2 Nt5dc3 Nucks1 Nufip2 Nup133 Nup160 Nup188 Nup50 Nup58 Nup93 Nus1
Nxf1 Nxn Nxt2 Obsl1 Ogdh Ogt Omd Ophn1 Ormdl2 Osbpl11 Osbpl7 Osmr Ostc Otub2 Otud5 Ovol1 Oxct1 P2rx4 Pabpc1 Pacs2 Paics Pak2 Pak3 Pakap Pam
Pank2 Pank3 Papola Parva Patl1 Pax7 Paxip1 Pbrm1 Pbx3 Pcbp2 Pccb Pcdh7 Pcdhga12 Pcf11 Pcgf2 Pcif1 Pcm1 Pcmt1 Pcnx4 Pde4b Pdgfa Pdhb Pdk1 Pdpk1 Pdpr
Pds5a Pdzd11 Peak1 Pef1 Peg10 Per1 Per2 Pex19 Pfkl Pfkm Pgm2 Pgm5 Pgrmc1 Phax Phc3 Phf2 Phf20 Phf21a Phf3 Phf6 Phf8 Phip Phka1 Phka2 Phkb
Phldb1 Phlpp1 Phlpp2 Phtf2 Pi4ka Pias1 Pias2 Picalm Pign Pigs Pigt Pik3c2a Pik3c3 Pik3ca Pikfyve Pim1 Pitpnb Pitx2 Pkd1 Pknox2 Pla2g4a Plagl2 Plcb1 Plcb4 Plcg1
Plekha5 Plekhg2 Plekhg5 Plekhh2 Plk2 Plod1 Plod2 Plpp1 Plpp3 Plxna1 Plxna2 Plxna4 Plxnb2 Pnn Pofut2 Poglut1 Poldip2 Poldip3 Polr1a Polr2f Polr3e Polr3f Pom121 Pomp Pon2
Postn Pparg Ppfibp1 Pphln1 Ppib Ppic Ppig Ppil2 Ppip5k2 Ppm1d Ppm1f Ppp1r10 Ppp1r12a Ppp1r21 Ppp1r9b Ppp2r2a Ppp2r2d Ppp3ca Ppp3cb Ppp4r3a Ppp4r3b Ppp6c Ppp6r1 Ppwd1 Prag1
Prep Prkaa1 Prkaa2 Prkacb Prkar1a Prkd3 Prmt2 Prmt9 Pros1 Prpf19 Prpf38b Prpf40a Prpf4b Prpf6 Prpf8 Prr14l Prrc1 Prrc2b Prune2 Psd3 Psen1 Psip1 Psmc2 Psmd1 Psmd12
Psmd2 Psmd4 Psme4 Pstpip2 Ptar1 Ptbp3 Ptcd3 Ptch1 Ptdss2 Pten Ptpa Ptpn1 Ptpn14 Ptpn21 Ptpn4 Ptpra Ptprd Ptprg Ptprj Ptprk Ptprs Pts Pum1 Pum2 Pum3
Pwwp2a Pwwp2b Pxylp1 Qki Qser1 Qsox2 R3hdm1 R3hdm2 R3hdml Rab18 Rab1a Rab2a Rab3gap1 Rab3gap2 Rab43 Rab7 Rab8a Rabepk Rabl6 Rad17 Raf1 Rai1 Rala Ralgapa1 Ralgapb
Ralgps2 Ran Ranbp2 Rap2b Rapgef1 Rapgef2 Rara Rars1 Rasa2 Rasa3 Rasal2 Rb1 Rb1cc1 Rbbp4 Rbbp8 Rbfox1 Rbl2 Rbm12 Rbm20 Rbm25 Rbm27 Rbm41 Rbm6 Rbms1 Rbms3
Rc3h1 Rc3h2 Rcan1 Rcan2 Rcc2 Rcor1 Reep3 Relch Rere Resf1 Rest Rev3l Rfx7 Rgma Rhobtb1 Rhobtb3 Rhoq Rhot1 Rictor Rin2 Rlf Rnd1 Rnf111 Rnf114 Rnf13
Rnf138 Rnf139 Rnf145 Rnf150 Rnf19a Rnf19b Rnf225 Rnf25 Rnf40 Rnft1 Rora Rpf1 Rpn2 Rprd2 Rps6ka3 Rrp12 Rsbn1 Rsf1 Rsrc2 Rsu1 Rtn4 Rubcn Ryr1 Sacs Safb2
Samd4 Samd4b Samd8 Samtor Sap130 Sar1a Sat1 Sbf1 Scaf4 Scamp1 Sccpdh Scd1 Scd2 Scn4a Sec14l2 Sec16a Sec22b Sec23b Sec24a Sec24d Sec62 Sec63 Selenop Sema3a Sema3d
Sema6a Sema7a Septin11 Septin2 Septin8 Serpinb1a Serpinf1 Sertad2 Sertad4 Sesn3 Setbp1 Setd2 Setd3 Setd7 Sf3a3 Sf3b1 Sfrp2 Sfxn3 Sgk1 Sgk3 Sgms1 Sh3bgrl Sh3bp2 Sh3kbp1 Sh3pxd2b
Sh3rf1 Shfl Shisa4 Shmt2 Shprh Sin3a Sin3b Sipa1l3 Sirt1 Skic3 Skil Skp2 Slc11a2 Slc12a2 Slc12a6 Slc16a13 Slc16a2 Slc16a3 Slc19a2 Slc1a4 Slc20a1 Slc20a2 Slc22a23 Slc23a2 Slc25a12
Slc25a13 Slc25a17 Slc25a22 Slc25a23 Slc25a24 Slc25a30 Slc25a32 Slc25a46 Slc30a7 Slc31a1 Slc33a1 Slc35a4 Slc35e1 Slc35f5 Slc35h1 Slc37a2 Slc37a3 Slc38a1 Slc38a6 Slc39a10 Slc39a11 Slc39a9 Slc44a1 Slc45a4 Slc4a1ap
Slc4a7 Slc5a3 Slc67a2 Slc6a6 Slc6a8 Slc71a2 Slc72a1 Slc8a1 Slc9a9 Slf2 Sltm Smad1 Smad2 Smad4 Smad9 Smap1 Smarca4 Smarcad1 Smarcc1 Smarcc2 Smc1a Smc2 Smc4 Smc6 Smchd1
Smg1 Smg5 Smg6 Smim12 Smndc1 Snai2 Snip1 Snrk Snrnp200 Snrnp48 Sntb1 Sntb2 Snx1 Snx13 Snx14 Snx17 Snx2 Snx25 Snx5 Snx6 Snx9 Socs5 Socs7 Sod1 Son
Sorbs3 Sord Sos1 Sowahc Sox11 Sox9 Sp1 Spag9 Spata2 Specc1 Speg Spen Spg21 Spire1 Spock2 Spp1 Spred1 Spry1 Sptbn1 Sptlc1 Sptlc2 Sqle Src Srcap Srebf2
Srek1 Srgap2 Sri Srm Srp72 Srpk2 Srrm2 Srsf1 Srsf11 Srsf2 Srsf6 Srsf9 Ss18 Ssbp3 Ssr1 Ssr4 St7l Stac2 Stag2 Stard13 Stard3nl Stard7 Stat2 Stau1 Stc2
Stk35 Stom Strn4 Stx16 Stx18 Stx6 Stxbp1 Stxbp3 Stxbp5 Suclg1 Suco Suds3 Sugt1 Sulf1 Sun1 Supt20 Supv3l1 Susd6 Suz12 Svil Swt1 Syncrip Synj2 Synpo2 Synrg
Tab2 Tada2a Taf15 Taf2 Tagln2 Tanc2 Tank Taok1 Taok3 Tardbp Tasor Tbc1d1 Tbc1d14 Tbc1d5 Tbcd Tbcel Tbl1x Tbl1xr1 Tbp Tbx3 Tceal8 Tcf12 Tcf20 Tcf25 Tcf4
Tcf7 Tcf7l2 Tcp11l2 Tcta Tead1 Tent4b Tent5a Tet3 Tex261 Tfdp1 Tgfb1i1 Tgfbr1 Tgfbr2 Tgif2 Tgs1 Thbs1 Thoc2 Thoc3 Thra Thrap3 Tial1 Tiam1 Tigar Timcc Timp3
Tiparp Tjp1 Tk1 Tle3 Tlk1 Tlk2 Tlr4 Tm9sf3 Tmbim1 Tmcc1 Tmcc3 Tmco1 Tmed8 Tmeff1 Tmem101 Tmem106b Tmem120b Tmem129 Tmem131 Tmem161b Tmem167 Tmem170b Tmem181a Tmem186 Tmem209
Tmem243 Tmem245 Tmem259 Tmem47 Tmem68 Tmem70 Tmem79 Tmem98 Tmf1 Tmod1 Tmod3 Tmx1 Tnks2 Tnpo1 Tnpo2 Tnpo3 Tnrc6a Tnrc6b Tnrc6c Tns1 Tns2 Tns3 Tob1 Togaram1 Tomm70a
Top1 Top2b Tor1aip1 Tor3a Tor4a Tpbg Tpr Tprn Traf7 Tram1 Trappc11 Trappc13 Trappc8 Trdn Treml2 Trib1 Trim2 Trim23 Trim26 Trim33 Trim35 Trim59 Trio Trip12 Trmt2a
Trmt6 Trnt1 Trp53bp1 Trp63 Trpm7 Trps1 Trrap Tsc22d2 Tshz1 Tsnax Tsr1 Ttbk2 Ttc17 Ttc3 Ttc39b Ttc7b Ttc9 Ttll4 Ttll7 Ttn Tuba1a Tubd1 Tubgcp4 Tusc2 Tusc3
Txndc11 U2surp Uba3 Ubap2 Ubap2l Ubash3b Ube2a Ube2d2a Ube2e2 Ube2g1 Ube2g2 Ube2j1 Ube2l3 Ube2n Ube3a Ube4a Ube4b Ubiad1 Ubn1 Ubn2 Ubp1 Ubr1 Ubr2 Ubr3 Ubr5
Ubxn2b Uck2 Ugcg Uhmk1 Uhrf2 Uimc1 Umps Unc119b Unc50 Unc5b Unk Upf2 Upf3a Uqcrc1 Uri1 Usf2 Usf3 Uso1 Usp10 Usp20 Usp22 Usp24 Usp33 Usp34 Usp37
Usp38 Usp46 Usp47 Usp5 Usp7 Usp8 Usp9x Utp14b Utrn Uxs1 Vamp2 Vamp4 Vcan Vcpip1 Vezf1 Vgll3 Virma Vma12 Vps13a Vps13b Vps13c Vps29 Vps36 Vps37a Vps39
Vps50 Vps54 Wac Wapl Wasf2 Washc4 Wasl Wbp11 Wbp1l Wdfy3 Wdr1 Wdr26 Wdr37 Wdr45b Wdr47 Wdr48 Wdr59 Wdr75 Wee1 Wipf2 Wipi1 Wnk1 Wwp1 Xirp1 Xpc
Xpnpep1 Xpnpep3 Xpo1 Xpo4 Xpo5 Xpo6 Xpot Xpr1 Xrn1 Xrn2 Yars1 Yeats2 Yeats4 Yes1 Yif1a Yif1b Yipf4 Yipf5 Ykt6 Ylpm1 Yme1l1 Yod1 Ypel2 Ythdc1 Ythdf1
Ythdf2 Ythdf3 Ywhab Ywhae Ywhaq Zbtb10 Zbtb18 Zbtb20 Zbtb34 Zbtb35 Zbtb38 Zbtb39 Zbtb4 Zbtb41 Zbtb44 Zbtb46 Zbtb7a Zbtb7b Zc3h6 Zc3h7b Zc3hav1l Zcchc14 Zcchc2 Zdhhc17 Zdhhc3
Zeb1 Zeb2 Zer1 Zfc3h1 Zfhx3 Zfhx4 Zfp106 Zfp148 Zfp157 Zfp160 Zfp207 Zfp217 Zfp251 Zfp280d Zfp281 Zfp319 Zfp324 Zfp326 Zfp362 Zfp398 Zfp40 Zfp445 Zfp451 Zfp458 Zfp462
Zfp512b Zfp516 Zfp518a Zfp52 Zfp532 Zfp592 Zfp597 Zfp609 Zfp638 Zfp664 Zfp697 Zfp706 Zfp729a Zfp748 Zfp770 Zfp780b Zfp827 Zfp874a Zfp961 Zfr Zfta Zfx Zfyve9 Zkscan3 Zmat2
Zmiz1 Zmiz2 Zmym2 Zmym3 Zmynd11 Zmynd8 Zranb2 Zxdb Zyx Zzef1 Zzz3

Targets supported by Northern Blot, Other (1):
Pola1

Targets supported by qCLASH (1):
- mt-Atp8 (ATP synthase 8, mitochondrial)
